microRNA set: Alanine, aspartate and glutamate metabolism
Species: Mus musculus
Database: miEAA, KEGG mature

microRNAs (81):
- mmu-miR-466d-5p
- mmu-miR-129-5p
- mmu-miR-3085-3p
- mmu-miR-15a-5p
- mmu-miR-30e-5p
- mmu-miR-340-5p
- mmu-miR-653-5p
- mmu-miR-709
- mmu-miR-410-3p
- mmu-miR-362-5p
- mmu-miR-501-3p
- mmu-miR-149-5p
- mmu-miR-466i-5p
- mmu-miR-339-5p
- mmu-miR-129-2-3p
- mmu-miR-1195
- mmu-miR-181a-5p
- mmu-miR-1896
- mmu-miR-294-3p
- mmu-miR-450b-3p
- mmu-miR-139-5p
- mmu-miR-466k
- mmu-miR-466c-5p
- mmu-miR-342-3p
- mmu-miR-3082-5p
- mmu-miR-5127
- mmu-miR-377-3p
- mmu-let-7b-5p
- mmu-miR-466f
- mmu-miR-466a-5p
- mmu-miR-344e-3p
- mmu-miR-7b-5p
- mmu-miR-1892
- mmu-miR-291a-3p
- mmu-miR-466b-5p
- mmu-miR-10b-5p
- mmu-miR-3087-3p
- mmu-miR-804
- mmu-miR-3473c
- mmu-miR-129-1-3p
- mmu-miR-876-5p
- mmu-miR-669e-5p
- mmu-miR-466o-5p
- mmu-miR-411-3p
- mmu-miR-298-5p
- mmu-miR-511-3p
- mmu-miR-466l-5p
- mmu-miR-5135
- mmu-miR-466p-5p
- mmu-miR-470-5p
- mmu-miR-150-5p
- mmu-miR-758-3p
- mmu-miR-105
- mmu-miR-5125
- mmu-miR-124-3p
- mmu-miR-875-3p
- mmu-miR-697
- mmu-miR-22-3p
- mmu-miR-3089-5p
- mmu-miR-295-3p
- mmu-miR-466e-5p
- mmu-miR-3100-5p
- mmu-miR-337-5p
- mmu-miR-3064-5p
- mmu-miR-431-5p
- mmu-miR-302b-3p
- mmu-miR-126a-5p
- mmu-miR-1199-5p
- mmu-miR-706
- mmu-miR-1187
- mmu-miR-1955-3p
- mmu-miR-127-5p
- mmu-miR-3470a
- mmu-miR-24-3p
- mmu-miR-3110-5p
- mmu-miR-10a-5p
- mmu-miR-302d-3p
- mmu-miR-344d-3p
- mmu-miR-155-5p
- mmu-miR-1905
- mmu-miR-302a-3p
